Organism: Mus musculus
Source: Gene Ontology annotations
Aspect: biological process
Evidence codes: IDA direct assay; IEA electronic annotation; IMP mutant phenotype; ISO sequence orthology; ISS sequence or structural similarity

Genes annotated directly (13):
- Actb (actin, beta): involved in, ISO
- Adss2 (adenylosuccinate synthase 2): involved in, IEA
- Calr (calreticulin): involved in, IEA
- Gnat1 (G protein subunit alpha transducin 1): acts upstream of or within, IMP (occurs in retina) PMID:21052544
- Grm1 (glutamate receptor, metabotropic 1): acts upstream of or within, IMP PMID:21052544
- Myo6 (myosin VI): acts upstream of or within, IMP PMID:21052544
- Neurod2 (neurogenic differentiation 2): involved in, IDA PMID:16504944
- Nsmf (NMDA receptor synaptonuclear signaling and neuronal migration factor): involved in, ISS; ISO
- Palm (paralemmin): involved in, IDA PMID:18287537
- Pten (phosphatase and tensin homolog): involved in, ISO
- Rest (RE1-silencing transcription factor): involved in, ISS; IEA; ISO
- Rpe65 (retinal pigment epithelium 65): acts upstream of or within, IMP (occurs in photoreceptor cell) PMID:21052544
- Slc9a1 (solute carrier family 9 (sodium/hydrogen exchanger), member 1): involved in, IEA

GO term: cellular response to electrical stimulus
Any process that results in a change in state or activity of a cell (in terms of movement, secretion, enzyme production, gene expression, etc.) as a result of an electrical stimulus.
Identifier: GO:0071257
Parent terms: is a response to electrical stimulus; is a cellular response to abiotic stimulus
